# TG(20:2n6/14:1(9Z)/22:6(4Z,7Z,10Z,13Z,16Z,19Z))

Organism: Homo sapiens
Source: Harmonizome dataset HMDB Metabolites of Enzymes
Set type: metabolite
Association: protein-metabolite associations by manual literature curation
Measurement: association by literature curation

Genes (34):
APOA1 APOA4 APOA5 APOB APOC3 APOE CD36 CEL CES1 CETP CPT1A CPT1B CPT2 DGAT1 DGAT2 LIPA LIPC LIPE LIPF LIPG LPL MGLL MOGAT1 MOGAT2 MOGAT3
MTTP P4HB PLB1 PNLIP PNLIPRP1 PNLIPRP2 PNPLA3 PNPLA4 SLC27A1

Link: http://www.hmdb.ca/metabolites/HMDB53366
